# nucleotide-sugar transmembrane transporter activity

Organism: Canis lupus familiaris
Source: Gene Ontology annotations
Aspect: molecular function
Evidence codes: IEA electronic annotation

Enables the transfer of a nucleotide-sugar from one side of a membrane to the other. A nucleotide-sugar is any nucleotide in which the distal phosphoric residue of a nucleoside 5'-diphosphate is in glycosidic linkage with a monosaccharide or monosaccharide derivative.

Genes annotated directly (1):
- SLC35D2 (solute carrier family 35 member D2): enables, IEA

Further genes annotated to more specific terms (12):
- SLC35A1 (solute carrier family 35 member A1)
- SLC35A2 (solute carrier family 35 member A2)
- SLC35A3 (solute carrier family 35 member A3)
- SLC35A4 (solute carrier family 35 member A4)
- SLC35A5 (solute carrier family 35 member A5)
- SLC35B1 (solute carrier family 35 member B1)
- SLC35B4 (solute carrier family 35 member B4)
- SLC35C1 (solute carrier family 35 member C1)
- SLC35D1 (solute carrier family 35 member D1)
- SLC35D3 (solute carrier family 35 member D3)
- SLC35D4 (solute carrier family 35 member D4)
- SLC35G6 (solute carrier family 35 member G6)

Identifier: GO:0005338
Parent terms: is a organophosphate ester transmembrane transporter activity; is a nucleobase-containing compound transmembrane transporter activity; is a carbohydrate derivative transmembrane transporter activity
Child terms with annotated genes: pyrimidine nucleotide-sugar transmembrane transporter activity (12); purine nucleotide-sugar transmembrane transporter activity (1)
